CL-418112
Homo sapiens, Probes & Drugs

Targets (4):
- HSD17B10 (hydroxysteroid 17-beta dehydrogenase 10): biochemical pActivity 4.7
- TSHR (thyroid stimulating hormone receptor): biochemical pActivity 4.5
- KDM4E (lysine demethylase 4E): biochemical pActivity 4.4
- AMPC: biochemical pActivity 5.6
